Organism: Homo sapiens
Source: Harmonizome dataset GAD Gene-Disease Associations
Set type: disease
Association: gene-disease associations curated from genetic association studies
Measurement: genetic association by data aggregation from genome-wide association and other genetic association studies

Genes (46):
- ADRA2B (adrenoceptor alpha 2B)
- ADRB1 (adrenoceptor beta 1)
- IL10 (interleukin 10)
- ADRB2 (adrenoceptor beta 2)
- ABCB1 (ATP binding cassette subfamily B member 1)
- CXCL8 (C-X-C motif chemokine ligand 8)
- APOE (apolipoprotein E)
- PLAT (plasminogen activator, tissue type)
- IRS1 (insulin receptor substrate 1)
- TP53 (tumor protein p53)
- CYP2D6 (cytochrome P450 family 2 subfamily D member 6 (gene/pseudogene))
- ITGB3 (integrin subunit beta 3)
- IFNG (interferon gamma)
- GNB3 (G protein subunit beta 3)
- CYP2C9 (cytochrome P450 family 2 subfamily C member 9)
- FOLH1 (folate hydrolase 1)
- APOB (apolipoprotein B)
- AGTR1 (angiotensin II receptor type 1)
- FCER1G (Fc epsilon receptor Ig)
- SELE (selectin E)
- MPO (myeloperoxidase)
- AMPD1 (adenosine monophosphate deaminase 1)
- PON1 (paraoxonase 1)
- SERPINA1 (serpin family A member 1)
- CETP (cholesteryl ester transfer protein)
- SOD3 (superoxide dismutase 3)
- SHMT1 (serine hydroxymethyltransferase 1)
- F13A1 (coagulation factor XIII A chain)
- TNF (tumor necrosis factor)
- HP (haptoglobin)
- APOA1 (apolipoprotein A1)
- IL6 (interleukin 6)
- CYP1A1 (cytochrome P450 family 1 subfamily A member 1)
- ESR1 (estrogen receptor 1)
- CYP11B2 (cytochrome P450 family 11 subfamily B member 2)
- TUBB1 (tubulin beta 1 class VI)
- ADD1 (adducin 1)
- PON2 (paraoxonase 2)
- APOA5 (apolipoprotein A5)
- AGT (angiotensinogen)
- TGFB1 (transforming growth factor beta 1)
- ACE (angiotensin I converting enzyme)
- NOS3 (nitric oxide synthase 3)
- KCNH2 (potassium voltage-gated channel subfamily H member 2)
- APOC3 (apolipoprotein C3)
- MTHFR (methylenetetrahydrofolate reductase)

Gene list: cardiovascular disease
disease cluster belonging to disease group cardiovascular (Genetic Association Database)
